Organism: Homo sapiens
Source: miEAA, GO Annotations indirect mature

microRNAs (99):
- hsa-miR-1-5p
- hsa-miR-106a-5p
- hsa-miR-106b-5p
- hsa-miR-122-5p
- hsa-miR-1247-3p
- hsa-miR-1277-5p
- hsa-miR-1279
- hsa-miR-128-3p
- hsa-miR-1281
- hsa-miR-142-3p
- hsa-miR-148b-3p
- hsa-miR-150-5p
- hsa-miR-155-5p
- hsa-miR-17-5p
- hsa-miR-181a-5p
- hsa-miR-186-3p
- hsa-miR-190a-3p
- hsa-miR-192-5p
- hsa-miR-1976
- hsa-miR-19a-3p
- hsa-miR-19b-3p
- hsa-miR-20a-5p
- hsa-miR-20b-5p
- hsa-miR-215-5p
- hsa-miR-218-5p
- hsa-miR-223-5p
- hsa-miR-25-3p
- hsa-miR-26b-5p
- hsa-miR-27a-3p
- hsa-miR-302a-3p
- hsa-miR-302b-3p
- hsa-miR-302c-3p
- hsa-miR-302d-3p
- hsa-miR-302e
- hsa-miR-30a-5p
- hsa-miR-3163
- hsa-miR-32-5p
- hsa-miR-329-3p
- hsa-miR-340-5p
- hsa-miR-362-3p
- hsa-miR-363-3p
- hsa-miR-367-3p
- hsa-miR-372-3p
- hsa-miR-373-3p
- hsa-miR-3913-3p
- hsa-miR-3941
- hsa-miR-410-3p
- hsa-miR-4279
- hsa-miR-4282
- hsa-miR-4640-3p
- hsa-miR-4722-3p
- hsa-miR-4731-5p
- hsa-miR-4789-3p
- hsa-miR-4789-5p
- hsa-miR-489-3p
- hsa-miR-498-5p
- hsa-miR-500a-3p
- hsa-miR-5011-5p
- hsa-miR-505-5p
- hsa-miR-5089-5p
- hsa-miR-512-3p
- hsa-miR-5193
- hsa-miR-519d-3p
- hsa-miR-520a-3p
- hsa-miR-520b-3p
- hsa-miR-520c-3p
- hsa-miR-520d-3p
- hsa-miR-520e-3p
- hsa-miR-520g-3p
- hsa-miR-520h
- hsa-miR-526b-3p
- hsa-miR-548az-5p
- hsa-miR-548e-5p
- hsa-miR-548t-5p
- hsa-miR-5571-5p
- hsa-miR-5589-3p
- hsa-miR-5589-5p
- hsa-miR-5683
- hsa-miR-574-5p
- hsa-miR-587
- hsa-miR-595
- hsa-miR-603
- hsa-miR-619-5p
- hsa-miR-6504-3p
- hsa-miR-6506-5p
- hsa-miR-6727-3p
- hsa-miR-6747-3p
- hsa-miR-6778-3p
- hsa-miR-6791-3p
- hsa-miR-6826-5p
- hsa-miR-6829-3p
- hsa-miR-6835-3p
- hsa-miR-6867-5p
- hsa-miR-6874-5p
- hsa-miR-767-5p
- hsa-miR-8485
- hsa-miR-92a-3p
- hsa-miR-92b-3p
- hsa-miR-93-5p

microRNA set: L-kynurenine transmembrane transport (GO:0140924)
